Organism: Homo sapiens
Source: miEAA, miRTarBase mature

microRNAs (39):
hsa-miR-98-5p, hsa-miR-4761-5p, hsa-miR-192-5p, hsa-miR-382-3p, hsa-miR-4720-3p, hsa-miR-510-3p, hsa-miR-3658, hsa-miR-200a-3p, hsa-miR-4635, hsa-miR-6734-3p, hsa-miR-302c-5p, hsa-miR-4771, hsa-miR-1273h-3p, hsa-miR-494-3p, hsa-miR-7844-5p, hsa-miR-141-3p, hsa-miR-3166, hsa-miR-4719, hsa-miR-3667-3p, hsa-miR-153-5p, hsa-miR-664b-3p, hsa-miR-578, hsa-miR-182-5p, hsa-miR-27a-3p, hsa-miR-5696,
hsa-miR-6853-3p, hsa-miR-4804-3p, hsa-miR-3678-3p, hsa-miR-8060, hsa-let-7b-5p, hsa-miR-500a-5p, hsa-miR-579-3p, hsa-miR-495-5p, hsa-miR-7154-5p, hsa-miR-4729, hsa-miR-1206, hsa-miR-1250-3p, hsa-miR-526b-5p, hsa-miR-26b-3p

microRNA set: PRKAA2
